Organism: Dictyostelium discoideum
Source: Gene Ontology annotations
Aspect: molecular function
Evidence codes: IBA biological aspect of ancestor; IEA electronic annotation

Genes annotated directly (1):
- DDB_G0286929 (hypothetical protein): enables, IEA; IBA

GO term: tRNA 2'-phosphotransferase activity
Catalysis of the reaction: 2'-phospho-[ligated tRNA] + NAD+ = mature tRNA + ADP ribose 1'',2''-phosphate + nicotinamide + H2O. This reaction is the transfer of the splice junction 2-phosphate from ligated tRNA to NAD+ to produce ADP-ribose 1'-2' cyclic phosphate.
Identifier: GO:0000215
Parent terms: is a phosphotransferase activity, alcohol group as acceptor; is a catalytic activity, acting on a tRNA
